# sister chromatid cohesion

Organism: Aspergillus nidulans FGSC A4
Source: Gene Ontology annotations
Aspect: biological process
Evidence codes: IBA biological aspect of ancestor; IEA electronic annotation

The cell cycle process in which the sister chromatids of a replicated chromosome become tethered to each other.

Genes annotated directly (2):
- ANIA_02143 (cohesin subunit IRR1): involved in, IBA; IEA
- ANIA_02963 (cohesin subunit SMC1): involved in, IBA; IEA

Genes annotated directly: involved in, IEA (4):
ANIA_07465 ANIA_02969 ANIA_11113 ANIA_06300

Further genes annotated to more specific terms (14):
sudA, ANIA_04085, ANIA_06553, ANIA_10253, ANIA_07296, ANIA_01223, ANIA_05536, ANIA_03946, chl1, ANIA_10336, ANIA_07499, ANIA_09467, ANIA_02160, ANIA_02438

Identifier: GO:0007062
Synonyms: cohesion-mediated DNA tethering
Parent terms: is a cell cycle process; is a chromosome organization
Child terms with annotated genes: mitotic sister chromatid cohesion (13); establishment of sister chromatid cohesion (3); maintenance of sister chromatid cohesion (3); meiotic sister chromatid cohesion (3); centromeric sister chromatid cohesion (3)
